# Alveolar Capillary Dysplasia

Organism: Homo sapiens
Source: Harmonizome dataset DisGeNET Gene-Disease Associations
Set type: disease
Association: gene-disease associations curated from genetic association studies
Measurement: genetic association by data aggregation from genome-wide association and other genetic association studies

Genes (7):
- ABCA3 (ATP binding cassette subfamily A member 3)
- ANKRD11 (ankyrin repeat domain 11)
- FOXC2 (forkhead box C2)
- FOXF1 (forkhead box F1)
- SFTPB (surfactant protein B)
- STAT3 (signal transducer and activator of transcription 3)
- STRA6 (signaling receptor and transporter of retinol STRA6)

Link: https://www.disgenet.org/browser/0/1/0/C2677362
